Organism: Homo sapiens
Source: Enrichr library Jensen COMPARTMENTS
Set type: proteins located in a subcellular compartment
Resource: http://compartments.jensenlab.org/

Genes (80):
ANO7, ITPR3, TAS1R2, P2RX3, SLC2A2, TRPM5, OR10A5, MCOLN3, FLII, PLCB2, HTR7, SLC5A4, OR5P2, TRPM8, SALL1, CHL1, SIX1, SLC5A1, TAS2R5, SCN3A, NAGLU, BTC, XK, UCHL1, GCK,
TAS2R4, SV2B, OR5P3, GPRC6A, KIF6, SHPK, ASIC2, TAS1R1, GRM4, TCHP, REEP3, REEP5, CALHM3, OR8D2, CCK, OR10A4, NDUFS6, MCTP1, ESPN, SND1, CCKAR, GCG, TRPV1, SLC2A5, SRSF10,
SCGB1A1, CALHM1, CASR, OR8D1, REEP1, STC1, CALHM2, SNAP25, INS, TRPV3, FFAR4, CNOT3, TMEM44, SLC9A1, SV2A, GRM3, A4GALT, GNAT3, GRM1, EXOC1, CACNA1D, GHRL, TAS2R50, REEP4, ATP2A3,
FFAR1, TAS2R38, OR8B8, SCN9A, PKD2L1

Gene set: Taste receptor complex
